coated vesicle
Mus musculus, Gene Ontology annotations

Small membrane-bounded organelle formed by pinching off of a coated region of membrane. Some coats are made of clathrin, whereas others are made from other proteins.

Identifier: GO:0030135
Parent terms: is a cytoplasmic vesicle
Child terms with annotated genes: COPII-coated ER to Golgi transport vesicle (59); clathrin-coated vesicle (173); COPI-coated vesicle (32); coated vesicle membrane (129)
Aspect: cellular component
Evidence codes: IEA electronic annotation; ISO sequence orthology

Genes annotated directly (4):
- Cubn (cubilin): located in, ISO
- Hspd1 (heat shock protein 1 (chaperonin)): located in, IEA; ISO
- Slc28a2 (solute carrier family 28 (sodium-coupled nucleoside transporter), member 2): located in, ISO
- Slc28a2b (solute carrier family 28 member 2b): located in, ISO

Further genes annotated to more specific terms (258):
Aak1, Abcb4, Actr1a, Adam10, Adcy8, Aftph, Ap1b1, Ap1g1, Ap1g2, Ap1m1, Ap1m2, Ap1s1, Ap1s2, Ap1s3, Ap2a1, Ap2a2, Ap2b1, Ap2m1, Ap2s1, Ap3b1, Ap3b2, Ap4b1, Apold1, App, Aqp2,
Arc, Arcn1, Arf1, Astn1, Astn2, Atp6ap1, Atp6ap1l, Atp6ap2, Atp6v0a1, Atp6v0b, Atp6v0c, Atp6v0d1, Atp6v0e2, Atp6v1a, Atp6v1b2, Atp6v1c1, Atp6v1d, Atp6v1e1, Atp6v1f, Atp6v1g2, Atp6v1h, Atp7a, Bcap31, Bnip1, Btbd8,
Ccdc158, Ccdc88a, Cemip, Cideb, Clba1, Clint1, Clrn1, Clta, Cltb, Cltc, Clvs1, Clvs2, Cnih4, Copa, Copb1, Copb2, Cope, Copg1, Copg2, Copz1, Copz2, Cpne6, Cracr2a, Ctla4, Dab2,
Dbnl, Ddhd2, Dennd1a, Dennd1b, Dennd1c, Dipk2a, Dnajc5, Dnajc6, Dnm1, Dnm2, Dtnbp1, Dvl1, Dvl2, Ece1, Ecpas, Edn1, Enthd1, Epn1, Epn2, Epn3, Eps15, Ergic1, Ergic2, Ergic3, Fcho1,
Fcho2, Folr1, Furin, Gad1, Gad2, Gak, Gas7, Gga2, Gnas, Golga2, Golga5, Gopc, Gosr2, Gpr107, Hax1, Heatr5b, Hip1, Hip1r, Htt, Igf2r, Inpp5f, Kdelr1, Kdelr2, Kdelr3, Klhl12,
Lman1, Lman1l, Lman2, Lman2l, Lmbrd1, Lrp1, Lyz1, Lyz2, Mall, Myo1e, Myo6, Necap1, Necap2, Ngfr, Nrgn, Numb, Oca2, Ocrl, Otof, Pacs1, Pacsin1, Pank1, Pcsk9, Pdcd6, Pef1,
Pheta1, Pheta2, Pi4k2a, Picalm, Pik3c2a, Plcg1, Rab12, Rab13, Rab14, Rab27a, Rab27b, Rab35, Rab3a, Rab8a, Rab8b, Rassf9, Reep6, Rgs19, Rnasek, Rnf216, Sar1a, Sar1b, Scamp1, Scap, Scyl1,
Scyl2, Sec13, Sec16a, Sec16b, Sec22b, Sec23a, Sec23b, Sec23ip, Sec24a, Sec24b, Sec24c, Sec24d, Sec31a, Sec31b, Sgip1, Sh3bp4, Slc17a8, Slc18a3, Slc2a4, Slc30a3, Slc30a5, Slc5a7, Smn1, Snap91, Snx18,
Snx3, Snx9, Sort1, Spg21, Srebf1, Srebf2, Steap2, Ston1, Ston2, Stx17, Surf4, Syn1, Synrg, Syp, Syt11, Tbc1d24, Tbc1d5, Tepsin, Tex261, Tgoln1, Tgoln2, Tmed1, Tmed10, Tmed11, Tmed2,
Tmed3, Tmed4, Tmed5, Tmed6, Tmed7, Tmed9, Tnk2, Trf, Ttpal, Tyrp1, Unc13d, Use1, Uso1, Vamp2, Vamp3, Vangl2, Vma12, Vma21, Vma22, Vps11, Vps16, Vps18, Vps33a, Vps33b, Vps41,
Vti1a, Vti1b, Vwf, Wipi1, Yif1a, Yif1b, Yipf5, Yipf6
